Gene set: 15720420-Figure1
Species: Homo sapiens
Database: Harmonizome dataset GeneSigDB Published Gene Signatures
Study: PMID:15720420
Link: http://genesigdb.org/genesigdb/signaturedetail.jsp?signatureId=15720420-Figure1
Set type: PubMedID
Association: gene-PubMedID associations by PubMedID of publication reporting gene signature
Measurement: association by data aggregation

Genes (27):
- PAM (peptidylglycine alpha-amidating monooxygenase)
- GLRX (glutaredoxin)
- TRAFD1 (TRAF-type zinc finger domain containing 1)
- KPNA3 (karyopherin subunit alpha 3)
- PLG (plasminogen)
- CLU (clusterin)
- CAPN12 (calpain 12)
- PMVK (phosphomevalonate kinase)
- PLP2 (proteolipid protein 2)
- CDC7 (cell division cycle 7)
- KRT8 (keratin 8)
- SFRP4 (secreted frizzled related protein 4)
- CALD1 (caldesmon 1)
- GSTA2 (glutathione S-transferase alpha 2)
- BGN (biglycan)
- MT1H (metallothionein 1H)
- LUM (lumican)
- MT1B (metallothionein 1B)
- DUSP5 (dual specificity phosphatase 5)
- IL1R2 (interleukin 1 receptor type 2)
- GATA6 (GATA binding protein 6)
- OS9 (OS9 endoplasmic reticulum lectin)
- ST6GAL1 (ST6 beta-galactoside alpha-2,6-sialyltransferase 1)
- CLDN3 (claudin 3)
- AEBP1 (AE binding protein 1)
- TMEM187 (transmembrane protein 187)
- ELOB (elongin B)
